# 42MGBA

Organism: Homo sapiens
Source: Harmonizome dataset DepMap CRISPR Gene Dependency
Set type: cell line
Association: gene-cell line associations by sensitivity of cell line to gene knockdown
Measurement: relative cell proliferation

Glioblastoma cell line (Cancer Dependency Map)

Genes (386):
GMPPA, TWIST2, RBFOX2, DGUOK, SERPINB6, UGT1A8, RAB31, PLCG1, EIF2AK2, MAP4K4, PDGFA, ABCF3, CLCA2, PSMA8, DIPK2B, GPX5, OCRL, TARBP1, LPAR1, MYO9A, CAMSAP2, GNAI2, RCVRN, BLZF1, PDGFRA,
NME9, GSX2, UGT2B28, MAPRE2, SHB, TM4SF20, MUC7, SIRT1, CD6, FRS2, EML6, KLHL34, CNEP1R1, DUSP18, FOXF2, NTN5, C12orf43, STAG1, SLC5A5, UVRAG, SSH1, LGALS1, TMEM234, UGT2B11, FCGR3B,
TAS2R14, RASEF, PNMA1, PREX1, PRRX1, CX3CL1, HGFAC, SHISA9, NPHS2, VWDE, ASAP2, TNRC6C, DCUN1D5, PIWIL1, PTPN12, ZNF248, AMPD1, IFI44, C6orf62, HTN3, TSGA13, POTEC, IL5, KIAA1586, ATP2C1,
NFIX, PCDHGA3, GNB1, OR4A5, SBSPON, MYOZ1, GAPVD1, UBALD1, USP46, AWAT1, KLHL21, DBF4B, UGT2B17, MIER1, CLEC4E, AKR1C2, FAM193A, IFT54, CDH26, NR4A2, GTF2A1L, PLCB2, BPNT2, SYTL2, PCDHB3,
ABHD17C, TMEM267, ZSCAN20, ARHGAP12, ERC2, CHRM4, ATP7B, PLA1A, MIEF2, SLC15A4, RNF11, SP4, SLC25A34, BCL9, MYOM3, AHR, IHO1, HDIP1, YWHAB, TECPR2, RTN4, ENAM, STK11IP, NDST2, ALKBH3,
PCBD2, GJD3, GJB3, ZBED11, JDP2, SECISBP2, PRR32, AGAP1, C1orf52, ODR4, CKAP4, SPA17, TAC4, MTHFS, GNAI3, OLAH, LNX1, PTPN20, MAB21L2, ATP5IF1, ZPBP, ITPRIPL2, TM7SF3, SIX1, TNFAIP8,
RWDD1, HEPACAM2, FAM20A, RAP2B, DRGX, LUM, VPS36, LRRC27, FN3KRP, PPP1R3C, RAF1, KPNA6, TBC1D17, IGF1, PRKCE, EIF2AK1, WDTC1, JUN, OXNAD1, YPEL3, MEST, SLC9A4, KCTD16, METTL5, YBX2,
KCNG3, HORMAD2, TRIM47, ACTR3C, RPL22L1, ASB1, SPACA1, CD200R1L, AIP, CFAP57, BECN1, SEC11A, ANTKMT, ATG16L1, UBE4B, CXorf58, SLFN5, SNAI2, RFPL3, KCNK16, ZBTB7C, LSP1, RGS7BP, PLXDC2, DNAJC19,
OR9Q1, UGT1A7, BOC, DEFB135, FN1, NR1H3, OTUD3, SERPINA9, SLC8A2, OMA1, ANXA8L1, SURF4, SLC44A3, DDX17, OR2T4, KRT12, SMURF2, NMU, ATP6V1E2, KAT2A, OR13J1, CAPN2, TIMM17A, ZNF559, ITGB1,
ZNF230, AMBP, SYT11, CSN3, CHAT, ERP29, TANC1, LMNB1, TMEM209, DUSP14, KLHL30, DUS3L, ALG5, TIPE2, MAPKAP1, SPAG17, PAFAH1B3, RAP1A, CREBBP, FAM219B, MIB1, NSRP1, TNK1, CXCL2, ACTL7B,
OR4C3, CCR7, AMIGO1, NHERF2, FOXN1, KIF21A, PROCR, CERS4, CHST4, SCFD2, HOXA9, HELQ, SULT1B1, DYDC2, DEFB132, ARRB1, STX6, CCDC43, TSPAN19, AFF4, HAO2, SHOC2, AMER2, DMRTB1, IQCE,
MTHFSD, TSSK3, HYLS1, ZKSCAN5, CYFIP1, PARN, CRYBA4, ATP1B1, FXR2, LRRC45, PPFIBP1, ZDHHC20, LINS1, CNTRL, TREM1, CCDC88A, SELENOK, HNRNPD, EIF3L, ZDHHC1, DIABLO, GDPD2, OR52N4, TLR7, HEY2,
POTEH, FAT2, FADS3, HSD3B1, ESCO1, NUP42, CBFB, PDCL2, GHRL, PNMT, OR13D1, ARHGAP27, DYNLT5, SELL, SOWAHD, SLC35F6, RFNG, ANKRD52, PGLYRP1, ZNF579, TLCD4, ZNF556, MST1R, MYH3, SPCS1,
ABITRAM, AGO3, PITRM1, SPP2, ADAMTS2, BRCA1, PEX11B, NRAS, RCAN2, GPRIN1, BCL11B, SNX3, PRR27, LRRC59, COL10A1, MARK2, ERLIN1, ENPP3, CRYL1, SPMIP10, MKNK1, PLPPR5, E2F3, ARMC1, RFLNA,
CFAP69, TYW5, MYH13, RCN2, CHSY1, ARHGAP9, ANKRD30B, SPECC1L, OGFOD1, GCNT1, CYSLTR2, GPR87, SYNGR1, GAS2L2, OR2B6, PRKG1, GPX8, SLC12A1, PDIA6, VANGL1, ZNF587B, MTHFR, OR7E24, TSPOAP1, OCLN,
FKBP1A, ANKRA2, NEMF, OPRPN, PCSK9, GCSAM, ERICH1, PIK3R4, SLC16A6, CTAGE1, PCDHB2

Link: https://depmap.org/portal/cell_line/ACH-000323
